# HEC50B ENDOMETRIUM TenPx29

Organism: Homo sapiens
Source: Enrichr library CCLE Proteomics 2020
Set type: proteins with high abundance in a cell line or tissue by mass spectrometry
Resource: https://portals.broadinstitute.org/ccle

Genes (634):
GRPEL2 RIOK2 BIN1 DCC RAB11FIP3 HIKESHI GART ATXN2L HSPB8 STMN3 SPC25 AK6 ADA2 PCGF6 SPINK5 UBE2S AASDHPPT HEXIM2 SEMA3E TGDS ZNRD2 CDC25C MEA1 CRK SPC24
NTMT1 GFPT1 ANKRD40 PARD6B RLIG1 SHCBP1 HYLS1 RPSA PRELID1 POLA2 TEDC2 NUDC WASF1 TNIP3 GMNN SULT1C2 FANCG ELOC AAMP PRKCZ CNN3 ADAT2 DNAJC24 COPS3 PPP1R14B
TK1 ENAH PFDN4 NXN SNX16 CIAO1 LAMC1 PARD6G MAP2K4 HOXB4 FBXO30 PDIA2 FKBPL UCHL5 HJURP NUDT9 TRIM11 TSC22D3 DTL DYNC1LI2 POTEI HYPK PRDX1 AKR1B1 MTERF3
IPO9 UBE2C IRF4 ALKBH7 AFAP1L2 CDH8 PHLDB1 MAPRE1 TUBB4A PIGL TRMT11 COBLL1 DSCC1 ASNS DTYMK ECT2 YWHAE SCRN2 IPO5 PPID CAMSAP2 DVL2 AJUBA INO80D RANBP10
SPDL1 ASB3 FTO CMTM3 SNX29 KNSTRN FAM53C SULT1C4 EREG MAP7D2 PKP4 TLE1 VAMP2 TYW5 CLTA DUSP9 SLC7A6OS COL5A3 EID2 PSPH TUSC2 AARSD1 GPX4 NAT9 KPNA2
NME2 NUBP2 NAA30 RCN1 DBN1 SMYD2 MSTO1 DYNLRB1 IFT56 STX1B CTTNBP2NL RNF114 NFATC2IP ZPR1 NDRG3 JPT2 RGL1 SNCG KCTD5 CX3CL1 WDR62 PBK HMMR SOWAHC VCL
FBXO22 ALKBH8 LSM12 SLC25A30 CEP20 XPO6 MAPK10 SLC39A8 PDCL3 MMP13 ZWILCH EPN2 CDC34 CDIP1 SIGLEC5 OGFOD1 DPYSL5 DISP1 ZFP36L1 BCAR1 NAP1L5 ATIC TBCD PTPN14 RSU1
TUSC3 CARD10 ZNG1B PSMD14 SPAG5 CLNS1A RELL1 AIF1L ATAT1 ARPIN TRIM35 CEP43 RPP21 YTHDF1 YWHAH CSE1L OSER1 BUB1 GPRC5C ARFGAP1 AGFG1 AKTIP PGAM1 ABI2 SKP1
YWHAZ RNF214 IMMP1L RWDD1 VTA1 OSBPL10 HOGA1 SOD3 NAA40 AARS1 TPD52 HGFAC TULP4 USP28 NFE2L1 NT5DC1 XIRP2 ECD PASK NECTIN3 IGF2 VHL TRIM41 CFL2 ARAP2
ASB1 ARMC1 AHCY NAA35 IRX3 OGT FBXO44 PROC RFC4 KNTC1 CLUH SH2B3 KLHL29 ANTKMT PMM2 CINP NHSL2 CD34 MTRR MMS19 NAP1L1 FASTK CDSN NKAPD1 MMACHC
TOM1L1 IFT140 HHEX IMPA2 STIP1 CA13 PAIP2 OGFRL1 MZB1 PTS HSPA4L AFG2B CAPN15 QPRT C8orf76 ITGAV MARCHF7 CDC123 PRSS12 NAA38 PGP ZNF611 UBASH3B AURKA PCNX1
URM1 AKAP6 CHORDC1 TRPT1 CDH6 GOLGA8Q CCDC150 IMPDH2 IGFBP1 KCTD9 STRAP OLAH MAP4 HAVCR1 PPP1R14C XPO5 HAUS4 MMADHC SGTA LGALS2 CBS ITGB3 LAMB1 LATS1 EFHC1
DNM2 TBCE CCDC32 CHMP4C FAM234A TRIP13 CDH16 KLC2 TXLNG DDX18 NR2C2AP ESAM UBR4 DYNC1I2 CEP55 LILRB4 CACYBP HBQ1 CNKSR3 YTHDF3 PER2 PSMA2 CLDN2 SPAG9 HBZ
GPT2 TAB1 DYNC1LI1 PPME1 DPH2 PTPRM GSPT1 CAVIN2 MASTL SFT2D1 PHGDH MKLN1 UBE2V1 NRBP2 ZFAND1 NLE1 RHOT2 TTC5 ZNF593 PDP2 MCRIP2 PAPSS2 RBPMS FNDC1 MALSU1
HSPA12A ACBD6 CRIP2 CSNK2B SLC35F5 GYPA PPP1R3G TRIP10 EEF1E1 EIF5A ALKBH6 APPBP2 NOSTRIN QSER1 NCAM1 TRADD TMEM45A TGFB2 TSEN15 POLD4 ZFTA ETF1 SUGT1 NUDT15 RAB28
MACF1 MAT2B SNX24 STXBP4 PRAM1 SRSF12 CRYZL1 MRI1 SCRN3 C1orf122 TRIL USP16 SPP1 ITGAX PCBD1 MAPK8IP3 SIK2 EZR DFFA DCTPP1 ETNK1 STAU1 GINS1 CARHSP1 ZWINT
FERMT2 RBIS TYMS PDCD2L DCPH1 PAWR S100A2 TXLNA ZBTB10 GGT1 NF1 ELOB ACE2 PRKCI GINS4 FBXL12 AP3S2 CTH JPT1 C2orf69 COL1A1 MTFR1 REXO2 JMJD6 EML4
PDZD11 PPP2R1B DPYSL3 CHML SPIRE1 DNASE1L1 BRK1 GEMIN4 AKAP12 XRCC3 AAGAB NOTCH2 ELAC2 PPAT TPD52L1 TAGLN TPD52L2 KCMF1 UGDH CTPS1 SPHK1 MCTS1 CHAC2 NUMBL IRF3
BIRC7 PSMD7 LIMS1 TP53I3 SRPK2 RNASE2 CT45A5 TSC22D2 UBE2G1 SDC2 DNAL1 SNCB WNK4 RCCD1 HELLS USP25 NEURL4 UPK1B SYDE1 DDX11 ZNF701 PIK3CG UTP14C CCDC51 PPP1R1A
SHTN1 COPS7B CAD PDZK1 LRRC20 GMPPA IPO7 NFKBIB DOHH TSN PEX7 CLIC4 FADD UBALD1 ZC3HAV1L NOL3 WDR12 CIAO2B MTSS2 GOT1 IP6K2 DYNC1H1 PDE6D C5orf15 NDE1
ERCC1 SH2B1 SMYD3 SLC2A2 IMPDH1 FCHSD1 OLA1 RNF187 VPS13B LPP ISYNA1 PSMA5 RPGR KLHDC4 HSPA4 TPT1 PPM1B EIF4A1 LPIN3 HLTF UBE2E2 NUDCD1 AMN1 SIAH2 VCAN
LUC7L MRPL43 ENOSF1 TXNDC17 JMJD7 SLC50A1 KCTD14 TRIM31 CDKL5 DYM SALL1 DCDC2 DHPS MYH15 PTPN22 CENPF AK5 DOCK4 RHAG CYRIA CPTP PLEKHA3 CARMIL2 PAG1 ELOVL5
NTAQ1 SLC4A7 ELP5 WDR47 TSEN34 SCGN RASSF3 RSAD1 METTL2A RASSF7 COPRS STAT1 DYNLT1 PDGFRA SLC34A2 NINL METTL5 SLC22A17 SNX9 CTDSPL ATXN7L3B AIMP2 ZNHIT2 DEPDC1 WDR77
STUB1 ANKRD54 PRTFDC1 KDF1 NTAN1 WDR35 RTKN TRUB1 TSR1 FAM168A ADAMTS1 ANKRD49 EIF2D METTL21A DNM1L DCAF16 TSLIG1 SCLY EIF5A2 ADAM28 RAB3B SNX6 LRCH3 MYL6 PAFAH1B1
OTUB1 PAX8 MNDA MAEL SPATS2L CEP44 BAHCC1 EIF2B2 RABIF NNMT PEX11G TOR1AIP2 RDH16 GARRE1 SHMT1 TSNAX UBE2Z HOOK1 CRB2 KCP CRYM NKX2-1 SLC38A1 TPK1 RABGGTB
GINS3 ZNF346 NDEL1 AMACR SLCO4A1 IMPA1 GRSF1 MRTFB EEF1G
